Organism: Mus musculus
Source: miEAA, GO Annotations indirect mature

microRNAs (20):
mmu-miR-7b-5p, mmu-miR-1964-5p, mmu-miR-466q, mmu-miR-692, mmu-miR-490-5p, mmu-miR-708-5p, mmu-miR-129-1-3p, mmu-miR-669c-3p, mmu-miR-28a-5p, mmu-miR-139-3p, mmu-miR-3473b, mmu-miR-669d-5p, mmu-miR-343, mmu-miR-532-3p, mmu-miR-129-2-3p, mmu-miR-5114, mmu-miR-466f-3p, mmu-miR-467f, mmu-miR-3473c, mmu-miR-7a-5p

microRNA set: vagus nerve development (GO:0021564)
